Gene list: usher syndrome
Species: Homo sapiens
Database: Enrichr library OMIM Disease
Set type: genes associated with a disease
Resource: http://www.omim.org/downloads

Genes (11):
CDH23, USH2A, ADGRV1, MYO7A, USH1G, USH1H, USH1C, WHRN, CLRN1, PCDH15, USH1E
